Organism: Homo sapiens
Source: miEAA, miRTarBase mature

microRNAs (22):
hsa-let-7b-5p hsa-miR-1-3p hsa-miR-1296-5p hsa-miR-147a hsa-miR-190a-5p hsa-miR-190b-5p hsa-miR-205-5p hsa-miR-223-5p hsa-miR-297 hsa-miR-3689a-5p hsa-miR-3689b-5p hsa-miR-3689e hsa-miR-3689f hsa-miR-511-3p hsa-miR-567 hsa-miR-574-5p hsa-miR-6818-5p hsa-miR-6867-5p hsa-miR-7-5p hsa-miR-769-3p hsa-miR-877-5p hsa-miR-98-5p

microRNA set: SIGMAR1
